microRNA set: hTR
Species: Homo sapiens
Database: miEAA, NPInter mature

microRNAs (4):
hsa-miR-1251-5p, hsa-miR-485-3p, hsa-miR-6884-5p, hsa-miR-744-3p
